microRNA set: ARID4B
Species: Homo sapiens
Database: miEAA, NPInter mature

microRNAs (161):
hsa-miR-100-3p, hsa-miR-105-3p, hsa-miR-106a-3p, hsa-miR-106b-3p, hsa-miR-1183, hsa-miR-1184, hsa-miR-1202, hsa-miR-1205, hsa-miR-1206, hsa-miR-1227-3p, hsa-miR-1231, hsa-miR-125a-3p, hsa-miR-126-3p, hsa-miR-1278, hsa-miR-128-3p, hsa-miR-1283, hsa-miR-129-2-3p, hsa-miR-1305, hsa-miR-130a-3p, hsa-miR-130b-3p, hsa-miR-132-3p, hsa-miR-142-3p, hsa-miR-143-3p, hsa-miR-144-3p, hsa-miR-148a-3p,
hsa-miR-148b-3p, hsa-miR-152-3p, hsa-miR-16-1-3p, hsa-miR-17-3p, hsa-miR-183-3p, hsa-miR-186-3p, hsa-miR-18a-3p, hsa-miR-18b-3p, hsa-miR-1909-3p, hsa-miR-1910-5p, hsa-miR-1972, hsa-miR-198, hsa-miR-19a-3p, hsa-miR-19b-1-5p, hsa-miR-19b-2-5p, hsa-miR-200a-3p, hsa-miR-200b-3p, hsa-miR-200c-3p, hsa-miR-2052, hsa-miR-20a-3p, hsa-miR-20b-3p, hsa-miR-2113, hsa-miR-212-3p, hsa-miR-218-1-3p, hsa-miR-223-3p,
hsa-miR-300, hsa-miR-301a-3p, hsa-miR-301b-3p, hsa-miR-302a-3p, hsa-miR-302b-3p, hsa-miR-302c-3p, hsa-miR-302d-3p, hsa-miR-302e, hsa-miR-3065-3p, hsa-miR-3118, hsa-miR-3121-3p, hsa-miR-3140-3p, hsa-miR-3143, hsa-miR-3145-3p, hsa-miR-3163, hsa-miR-3164, hsa-miR-3185, hsa-miR-32-3p, hsa-miR-3200-3p, hsa-miR-328-3p, hsa-miR-338-3p, hsa-miR-33b-3p, hsa-miR-340-3p, hsa-miR-3666, hsa-miR-369-3p,
hsa-miR-370-3p, hsa-miR-371a-3p, hsa-miR-372-3p, hsa-miR-373-3p, hsa-miR-381-3p, hsa-miR-410-3p, hsa-miR-421, hsa-miR-4252, hsa-miR-4272, hsa-miR-4275, hsa-miR-4282, hsa-miR-4288, hsa-miR-4295, hsa-miR-4312, hsa-miR-4318, hsa-miR-452-3p, hsa-miR-454-3p, hsa-miR-455-3p, hsa-miR-4644, hsa-miR-486-3p, hsa-miR-488-3p, hsa-miR-493-3p, hsa-miR-494-3p, hsa-miR-495-3p, hsa-miR-497-3p,
hsa-miR-505-3p, hsa-miR-509-3-5p, hsa-miR-509-3p, hsa-miR-511-5p, hsa-miR-512-3p, hsa-miR-513a-3p, hsa-miR-515-3p, hsa-miR-518a-3p, hsa-miR-519a-3p, hsa-miR-519b-3p, hsa-miR-519c-3p, hsa-miR-519d-3p, hsa-miR-519e-3p, hsa-miR-520a-3p, hsa-miR-520b-3p, hsa-miR-520c-3p, hsa-miR-520d-3p, hsa-miR-520e-3p, hsa-miR-520f-3p, hsa-miR-520g-3p, hsa-miR-520h, hsa-miR-524-3p, hsa-miR-526b-3p, hsa-miR-527, hsa-miR-548a-5p,
hsa-miR-548b-3p, hsa-miR-548c-3p, hsa-miR-548d-3p, hsa-miR-548h-5p, hsa-miR-548i, hsa-miR-548j-5p, hsa-miR-548k, hsa-miR-548l, hsa-miR-548m, hsa-miR-548t-5p, hsa-miR-548w, hsa-miR-548x-3p, hsa-miR-550a-3p, hsa-miR-551b-3p, hsa-miR-556-3p, hsa-miR-559, hsa-miR-582-3p, hsa-miR-589-3p, hsa-miR-600, hsa-miR-603, hsa-miR-622, hsa-miR-626, hsa-miR-628-3p, hsa-miR-632, hsa-miR-633,
hsa-miR-636, hsa-miR-643, hsa-miR-654-3p, hsa-miR-655-3p, hsa-miR-657, hsa-miR-663b, hsa-miR-7-1-3p, hsa-miR-7-2-3p, hsa-miR-892a, hsa-miR-93-3p, hsa-miR-935
